Curated Gene Ontology annotations of one organism
Evidence codes: ISS sequence or structural similarity

glycerol metabolic process (biological process, GO:0006071)
- glpK (Glycerol kinase): involved in, ISS

glycerol kinase activity (molecular function, GO:0004370)
- glpK: enables, ISS

Organism: Trichodesmium erythraeum IMS101
